# positive regulation of T cell migration (GO:2000406)

Organism: Homo sapiens
Source: miEAA, GO Annotations indirect mature

microRNAs (446):
hsa-let-7a-2-3p, hsa-let-7a-5p, hsa-let-7b-5p, hsa-let-7d-5p, hsa-let-7e-5p, hsa-let-7g-3p, hsa-miR-1-3p, hsa-miR-1-5p, hsa-miR-101-3p, hsa-miR-103a-3p, hsa-miR-106a-5p, hsa-miR-106b-5p, hsa-miR-107, hsa-miR-1208, hsa-miR-122-3p, hsa-miR-122-5p, hsa-miR-1225-3p, hsa-miR-1226-3p, hsa-miR-1227-5p, hsa-miR-1228-3p, hsa-miR-1229-5p, hsa-miR-1231, hsa-miR-1233-3p, hsa-miR-1233-5p, hsa-miR-1237-3p,
hsa-miR-1238-3p, hsa-miR-124-3p, hsa-miR-1245a, hsa-miR-1248, hsa-miR-1251-3p, hsa-miR-1252-3p, hsa-miR-125a-3p, hsa-miR-125a-5p, hsa-miR-125b-5p, hsa-miR-126-3p, hsa-miR-126-5p, hsa-miR-1260b, hsa-miR-1276, hsa-miR-1279, hsa-miR-128-1-5p, hsa-miR-128-2-5p, hsa-miR-1285-3p, hsa-miR-129-5p, hsa-miR-1304-3p, hsa-miR-1304-5p, hsa-miR-130a-3p, hsa-miR-133a-5p, hsa-miR-133b, hsa-miR-137-3p, hsa-miR-139-5p,
hsa-miR-140-3p, hsa-miR-143-5p, hsa-miR-144-3p, hsa-miR-146a-5p, hsa-miR-146b-5p, hsa-miR-149-5p, hsa-miR-1537-5p, hsa-miR-155-5p, hsa-miR-15a-5p, hsa-miR-15b-5p, hsa-miR-16-5p, hsa-miR-17-3p, hsa-miR-17-5p, hsa-miR-185-3p, hsa-miR-185-5p, hsa-miR-186-3p, hsa-miR-188-3p, hsa-miR-18a-3p, hsa-miR-1908-5p, hsa-miR-190a-3p, hsa-miR-1913, hsa-miR-1915-3p, hsa-miR-193b-5p, hsa-miR-195-5p, hsa-miR-196a-3p,
hsa-miR-196a-5p, hsa-miR-197-5p, hsa-miR-1976, hsa-miR-200b-3p, hsa-miR-200b-5p, hsa-miR-200c-3p, hsa-miR-200c-5p, hsa-miR-203a-3p, hsa-miR-2054, hsa-miR-20a-5p, hsa-miR-20b-5p, hsa-miR-21-5p, hsa-miR-214-3p, hsa-miR-218-5p, hsa-miR-221-3p, hsa-miR-221-5p, hsa-miR-222-3p, hsa-miR-224-3p, hsa-miR-2276-5p, hsa-miR-2278, hsa-miR-2355-5p, hsa-miR-23a-3p, hsa-miR-2467-3p, hsa-miR-2467-5p, hsa-miR-26a-1-3p,
hsa-miR-27a-3p, hsa-miR-27b-3p, hsa-miR-2861, hsa-miR-297, hsa-miR-298, hsa-miR-29a-3p, hsa-miR-302a-3p, hsa-miR-302a-5p, hsa-miR-302b-3p, hsa-miR-302b-5p, hsa-miR-302c-3p, hsa-miR-302d-3p, hsa-miR-302d-5p, hsa-miR-302e, hsa-miR-3065-5p, hsa-miR-30a-5p, hsa-miR-31-3p, hsa-miR-31-5p, hsa-miR-3120-3p, hsa-miR-3120-5p, hsa-miR-3121-5p, hsa-miR-3132, hsa-miR-3135b, hsa-miR-3173-3p, hsa-miR-3183,
hsa-miR-3184-5p, hsa-miR-3187-3p, hsa-miR-3187-5p, hsa-miR-3188, hsa-miR-3194-3p, hsa-miR-320c, hsa-miR-324-3p, hsa-miR-328-3p, hsa-miR-329-3p, hsa-miR-331-5p, hsa-miR-335-3p, hsa-miR-335-5p, hsa-miR-337-3p, hsa-miR-33b-3p, hsa-miR-340-5p, hsa-miR-342-3p, hsa-miR-3606-5p, hsa-miR-3609, hsa-miR-3613-3p, hsa-miR-362-3p, hsa-miR-3620-3p, hsa-miR-3621, hsa-miR-3622b-5p, hsa-miR-3646, hsa-miR-3652,
hsa-miR-3662, hsa-miR-3663-5p, hsa-miR-3664-5p, hsa-miR-3672, hsa-miR-3678-3p, hsa-miR-3688-3p, hsa-miR-371a-3p, hsa-miR-371b-3p, hsa-miR-372-3p, hsa-miR-373-3p, hsa-miR-375-3p, hsa-miR-378a-5p, hsa-miR-3908, hsa-miR-3922-5p, hsa-miR-3924, hsa-miR-3934-5p, hsa-miR-3936, hsa-miR-3975, hsa-miR-423-3p, hsa-miR-423-5p, hsa-miR-424-3p, hsa-miR-424-5p, hsa-miR-4279, hsa-miR-4288, hsa-miR-4294,
hsa-miR-4300, hsa-miR-4311, hsa-miR-4418, hsa-miR-4430, hsa-miR-4435, hsa-miR-4438, hsa-miR-4446-3p, hsa-miR-4446-5p, hsa-miR-4454, hsa-miR-4456, hsa-miR-4469, hsa-miR-448, hsa-miR-4484, hsa-miR-4492, hsa-miR-4495, hsa-miR-4498, hsa-miR-4508, hsa-miR-450b-5p, hsa-miR-4511, hsa-miR-4517, hsa-miR-4519, hsa-miR-4520-2-3p, hsa-miR-4520-3p, hsa-miR-4522, hsa-miR-4529-5p,
hsa-miR-454-3p, hsa-miR-455-3p, hsa-miR-4640-5p, hsa-miR-4666b, hsa-miR-4675, hsa-miR-4687-3p, hsa-miR-4695-5p, hsa-miR-4698, hsa-miR-4701-5p, hsa-miR-4707-3p, hsa-miR-4709-3p, hsa-miR-4718, hsa-miR-4720-5p, hsa-miR-4721, hsa-miR-4722-3p, hsa-miR-4722-5p, hsa-miR-4723-3p, hsa-miR-4723-5p, hsa-miR-4725-5p, hsa-miR-4726-5p, hsa-miR-4731-5p, hsa-miR-4735-5p, hsa-miR-4741, hsa-miR-4751, hsa-miR-4753-5p,
hsa-miR-4755-3p, hsa-miR-4755-5p, hsa-miR-4761-5p, hsa-miR-4768-3p, hsa-miR-4775, hsa-miR-4779, hsa-miR-4781-5p, hsa-miR-4786-5p, hsa-miR-4793-5p, hsa-miR-4794, hsa-miR-4799-3p, hsa-miR-483-3p, hsa-miR-483-5p, hsa-miR-484, hsa-miR-485-5p, hsa-miR-490-3p, hsa-miR-490-5p, hsa-miR-497-5p, hsa-miR-4999-5p, hsa-miR-5001-3p, hsa-miR-5001-5p, hsa-miR-5006-3p, hsa-miR-5007-3p, hsa-miR-5008-5p, hsa-miR-500a-5p,
hsa-miR-500b-3p, hsa-miR-5011-5p, hsa-miR-504-3p, hsa-miR-504-5p, hsa-miR-5089-5p, hsa-miR-509-3-5p, hsa-miR-509-5p, hsa-miR-5093, hsa-miR-510-3p, hsa-miR-512-3p, hsa-miR-515-3p, hsa-miR-5189-5p, hsa-miR-518a-5p, hsa-miR-5196-3p, hsa-miR-519d-3p, hsa-miR-519e-3p, hsa-miR-520a-3p, hsa-miR-520b-3p, hsa-miR-520c-3p, hsa-miR-520d-3p, hsa-miR-520e-3p, hsa-miR-520g-3p, hsa-miR-520h, hsa-miR-522-3p, hsa-miR-526b-3p,
hsa-miR-526b-5p, hsa-miR-527, hsa-miR-532-3p, hsa-miR-541-3p, hsa-miR-545-5p, hsa-miR-548a-3p, hsa-miR-548ac, hsa-miR-548ad-3p, hsa-miR-548ah-5p, hsa-miR-548ar-3p, hsa-miR-548aw, hsa-miR-548az-3p, hsa-miR-548b-3p, hsa-miR-548bb-3p, hsa-miR-548d-3p, hsa-miR-548e-3p, hsa-miR-548e-5p, hsa-miR-548f-3p, hsa-miR-548h-3p, hsa-miR-548s, hsa-miR-548z, hsa-miR-550a-3p, hsa-miR-551b-5p, hsa-miR-5582-3p, hsa-miR-5583-3p,
hsa-miR-5584-5p, hsa-miR-5588-5p, hsa-miR-5589-3p, hsa-miR-5589-5p, hsa-miR-5591-5p, hsa-miR-561-5p, hsa-miR-567, hsa-miR-5691, hsa-miR-5692b, hsa-miR-5692c, hsa-miR-5693, hsa-miR-5696, hsa-miR-5698, hsa-miR-570-3p, hsa-miR-574-5p, hsa-miR-577, hsa-miR-579-3p, hsa-miR-583, hsa-miR-588, hsa-miR-590-3p, hsa-miR-592, hsa-miR-597-5p, hsa-miR-605-5p, hsa-miR-607, hsa-miR-6072,
hsa-miR-6073, hsa-miR-6081, hsa-miR-6090, hsa-miR-612, hsa-miR-6131, hsa-miR-619-5p, hsa-miR-632, hsa-miR-642a-5p, hsa-miR-649, hsa-miR-6499-3p, hsa-miR-6502-3p, hsa-miR-6504-3p, hsa-miR-6506-5p, hsa-miR-6507-5p, hsa-miR-6508-3p, hsa-miR-6509-5p, hsa-miR-6512-3p, hsa-miR-6513-3p, hsa-miR-6515-3p, hsa-miR-654-5p, hsa-miR-660-3p, hsa-miR-661, hsa-miR-663a, hsa-miR-664a-5p, hsa-miR-664b-3p,
hsa-miR-670-3p, hsa-miR-6720-5p, hsa-miR-6726-5p, hsa-miR-6727-3p, hsa-miR-6733-3p, hsa-miR-6747-3p, hsa-miR-6749-3p, hsa-miR-6750-3p, hsa-miR-676-5p, hsa-miR-6760-3p, hsa-miR-6762-5p, hsa-miR-6764-5p, hsa-miR-6765-3p, hsa-miR-6765-5p, hsa-miR-6768-3p, hsa-miR-6769a-5p, hsa-miR-6769b-3p, hsa-miR-6769b-5p, hsa-miR-6773-3p, hsa-miR-6778-3p, hsa-miR-6778-5p, hsa-miR-6780a-3p, hsa-miR-6787-5p, hsa-miR-6790-3p, hsa-miR-6791-3p,
hsa-miR-6795-3p, hsa-miR-6800-3p, hsa-miR-6802-5p, hsa-miR-6805-3p, hsa-miR-6807-5p, hsa-miR-6815-5p, hsa-miR-6816-3p, hsa-miR-6818-5p, hsa-miR-6821-3p, hsa-miR-6825-5p, hsa-miR-6826-3p, hsa-miR-6827-5p, hsa-miR-6829-3p, hsa-miR-6838-5p, hsa-miR-6843-3p, hsa-miR-6845-5p, hsa-miR-6847-5p, hsa-miR-6848-3p, hsa-miR-6849-3p, hsa-miR-6853-5p, hsa-miR-6860, hsa-miR-6861-3p, hsa-miR-6864-3p, hsa-miR-6865-5p, hsa-miR-6867-5p,
hsa-miR-6868-3p, hsa-miR-6870-3p, hsa-miR-6870-5p, hsa-miR-6874-5p, hsa-miR-6877-5p, hsa-miR-6879-3p, hsa-miR-6881-3p, hsa-miR-6881-5p, hsa-miR-6884-5p, hsa-miR-6887-3p, hsa-miR-6888-3p, hsa-miR-6891-3p, hsa-miR-6891-5p, hsa-miR-6892-3p, hsa-miR-6894-5p, hsa-miR-7106-5p, hsa-miR-7110-3p, hsa-miR-7111-3p, hsa-miR-7111-5p, hsa-miR-7113-3p, hsa-miR-7151-3p, hsa-miR-7152-3p, hsa-miR-7154-3p, hsa-miR-7159-5p, hsa-miR-744-5p,
hsa-miR-762, hsa-miR-764, hsa-miR-765, hsa-miR-766-5p, hsa-miR-767-5p, hsa-miR-7849-3p, hsa-miR-7851-3p, hsa-miR-7854-3p, hsa-miR-8055, hsa-miR-8073, hsa-miR-8079, hsa-miR-8485, hsa-miR-873-3p, hsa-miR-877-3p, hsa-miR-920, hsa-miR-92a-2-5p, hsa-miR-92a-3p, hsa-miR-93-5p, hsa-miR-939-3p, hsa-miR-944, hsa-miR-98-5p
